Set: BROXURIDINE
Species: Homo sapiens
Database: Harmonizome dataset DGIdb Drug Targets 2026
Link: https://dgidb.org/results?searchType=drug&searchTerms=BROXURIDINE
Set type: drug
Association: protein-drug associations by data aggregation and curation
Measurement: association by data aggregation

Genes (12):
- HOXB1 (homeobox B1)
- TSPYL2 (TSPY like 2)
- FST (follistatin)
- AFP (alpha fetoprotein)
- SERPINE1 (serpin family E member 1)
- TGFB1 (transforming growth factor beta 1)
- G6PD (glucose-6-phosphate dehydrogenase)
- TOP2A (DNA topoisomerase II alpha)
- CXCL8 (C-X-C motif chemokine ligand 8)
- SMN2 (survival of motor neuron 2, centromeric)
- SMN1 (survival of motor neuron 1, telomeric)
- KDM4A (lysine demethylase 4A)
